# site of double-strand break

Organism: Xenopus tropicalis
Source: Gene Ontology annotations
Aspect: cellular component
Evidence codes: IBA biological aspect of ancestor; IEA electronic annotation; ISS sequence or structural similarity

A region of a chromosome at which a DNA double-strand break has occurred. DNA damage signaling and repair proteins accumulate at the lesion to respond to the damage and repair the DNA to form a continuous DNA helix.

Genes annotated directly (7):
- parp3 (poly(ADP-ribose) polymerase family member 3): located in, IEA | is active in, IBA
- pnkp (polynucleotide kinase 3'-phosphatase): located in, IEA
- rnf168 (ring finger protein 168, E3 ubiquitin protein ligase): located in, ISS | is active in, IBA
- sirt7 (sirtuin 7): located in, IEA
- smarcad1 (SNF2 related chromatin remodeling ATPase with DExD box 1): located in, ISS
- tp53bp1 (tumor protein p53 binding protein 1): located in, IEA
- vcp (valosin containing protein): located in, ISS

Genes annotated directly: is active in, IBA (23):
paxx, polh, cntd1, shld2, ddb1, smc6.2, LOC100495796, rad52, aplf, mre11, smc6, rpa3, leprotl1, rnf138, rnf169, rnf8, rad17, cgas, rev1, slf1, mdc1, hus1, wdr70

Identifier: GO:0035861
Synonyms: site of DSB
Parent terms: is a site of DNA damage
